regulation of T cell activation
Mus musculus, miEAA, miRPathDB GO Biological process mature

microRNAs (9):
- mmu-miR-509-5p
- mmu-miR-378a-3p
- mmu-miR-148b-3p
- mmu-miR-152-3p
- mmu-miR-344c-3p
- mmu-miR-344-3p
- mmu-miR-1960
- mmu-miR-148a-3p
- mmu-miR-1843a-3p
